# smooth muscle hamartoma

Organism: Rattus norvegicus
Source: Rat Genome Database disease ontology annotations
Evidence codes: ISO sequence orthology

This neoplasm is a benign proliferation of mature smooth muscle. It can arise from the arrector pili muscle attached to hair follicles, the dartos muscle in the scrotum, the vascular smooth muscle, or the muscularis mammillae of the areolae. It is a sporadic condition that usually presents as a solitary lesion.

Genes annotated directly (1):
- Actb (actin, beta): ISO from ClinVar PMID:32170967

Identifier: DOID:9006221
Parent terms: is a hamartoma
Child terms with annotated genes: CONGENITAL SMOOTH MUSCLE HAMARTOMA, WITH OR WITHOUT HEMIHYPERTROPHY (1)
